Organism: Mus musculus
Source: Gene Ontology annotations
Aspect: molecular function
Evidence codes: EXP inferred from experiment; IBA biological aspect of ancestor; IDA direct assay; IEA electronic annotation; IMP mutant phenotype; ISO sequence orthology; ISS sequence or structural similarity

Genes annotated directly (1):
- Ch25h: enables, IMP PMID:22999953; IDA (occurs in macrophage; part of negative regulation of cholesterol metabolic process; part of negative regulation of inflammatory response) PMID:29033131; EXP PMID:9852097; IEA; 3 more

GO term: cholesterol 25-hydroxylase activity
Catalysis of the reaction: AH2 + cholesterol + O2 = 25-hydroxycholesterol + A + H2O.
Identifier: GO:0001567
Parent terms: is a steroid hydroxylase activity; is a oxidoreductase activity, acting on paired donors, with incorporation or reduction of molecular oxygen
